Organism: Danio rerio
Source: FishEnrichr library Phenotype GeneRIF
Set type: genes linked to the term through PubMed papers that mention both

Genes (13):
- 192346
- bmp2b (bone morphogenetic protein 2b)
- bmp5 (bone morphogenetic protein 5)
- clocka (clock circadian regulator a)
- ctsk (cathepsin K)
- ldb2a (LIM domain binding 2a)
- ndr1 (nodal-related 1)
- nomo (nodal modulator)
- smad2 (SMAD family member 2)
- smad3a (SMAD family member 3a)
- smad3b (SMAD family member 3b)
- smad7 (SMAD family member 7)
- tgfb1a (transforming growth factor, beta 1a)

Set: SMAD protein signal transduction
